Disease: Peters plus syndrome
Species: Mus musculus
Database: Rat Genome Database disease ontology annotations
Description: A syndrome that is characterized by anterior chamber eye anomalies, short limbs with broad distal extremities, characteristic facial features, cleft lip/palate, and variable developmental delay/intellectual disability.
Identifier: DOID:0080201
Synonyms: Krause-Kivlin syndrome; Krause-Van Schooneveld-Kivlin syndrome; Peters anomaly-short limb dwarfism syndrome; Peters anomaly with short limb dwarfism
Parent terms: is a Peters anomaly; is a syndrome; is a Growth Disorders; is a Congenital Limb Deformities; is a cleft lip
Evidence codes: IAGP association of genotype and phenotype; ISO sequence orthology

Genes annotated directly (1):
- B3glct (beta-3-glucosyltransferase): IAGP from MouseDO; ISO from OMIM; ISO from ClinVar PMID:16199547; 1 more
